GO term: cytoplasmic vesicle
Species: Arabidopsis thaliana
Database: Gene Ontology annotations
Description: A vesicle found in the cytoplasm of a cell.
Identifier: GO:0031410
Parent terms: is a intracellular vesicle; part of cytoplasm
Child terms with annotated genes: GARP complex (6); endosome (486); Golgi-associated vesicle (49); transport vesicle (70); coated vesicle (136); endocytic vesicle (19); cytoplasmic vesicle membrane (277); aleurone grain (4); secretory vesicle (174)
Aspect: cellular component
Further genes annotated only to more specific terms: 802
Evidence codes: EXP inferred from experiment; IBA biological aspect of ancestor; IDA direct assay; IEA electronic annotation

Genes annotated directly (10):
- PLA2-ALPHA (Phospholipase A2 family protein): located in, EXP PMID:20696912; IEA
- AT1G21810 (filament-like protein (DUF869)): located in, IDA PMID:25541219
- AT3G05270 (filament-like protein (DUF869)): located in, IDA PMID:25541219
- AT4G24840 (oligomeric golgi complex subunit-like protein): located in, IDA PMID:25541219
- AT4G12780 (Chaperone DnaJ-domain superfamily protein): located in, EXP PMID:11701884; IEA
- EXO70A1 (exocyst subunit exo70 family protein A1): located in, IDA PMID:25541219
- AT1G31440 (SH3 domain-containing protein): located in, EXP PMID:11701884; IEA
- PLDP1 (phospholipase D P1): located in, EXP PMID:12775839; IEA
- DRG1 (developmentally regulated G-protein 1): located in, IDA PMID:10380799; IEA
- MTM1: located in, IDA PMID:22324391

Genes annotated directly: is active in, IBA (14):
- RAC2 (RAC-like 2)
- ROP10 (RHO-related protein from plants 10)
- ROP1 (RHO-related protein from plants 1)
- ROP2 (RHO-related protein from plants 2)
- SCD1 (stomatal cytokinesis defective / SCD1 protein (SCD1))
- AT2G04620 (zinc transporter-like protein)
- RAC10 (RAC-like 10)
- RAC6 (RAC-like 6)
- AT3G12100 (Cation efflux family protein)
- ROP9 (RHO-related protein from plants 9)
- ARAC9 (RAC-like 9)
- ARAC5 (RAC-like GTP binding protein 5)
- ARAC1 (RAC-like 1)
- RAC3 (RAC-like 3)

Genes annotated directly: located in, IEA (10):
AGD1, AT4G34660, ATVPS33, EC1.1, EC1.2, EC1.3, EC1.4, EC1.5, MAG1, SFC
